Gene set: dcd
Species: Homo sapiens
Database: Harmonizome dataset GeneRIF Biological Term Annotations
Description: dermcidin. This antimicrobial gene encodes a secreted protein that is subsequently processed into mature peptides of distinct biological activities. The C-terminal peptide is constitutively expressed in sweat and has antibacterial and antifungal activities. The N-terminal peptide, also known as diffusible survival evasion peptide, promotes neural cell survival under conditions of severe oxidative stress. A glycosylated form of the N-terminal peptide may be associated with cachexia (muscle wasting) in cancer patients. Alternative splicing results in multiple transcript variants encoding different isoforms. [provided by RefSeq, Oct 2014] (NCBI Entrez Gene Database, 117159)
Set type: biological term
Association: gene-biological term associations from literature-supported statements describing functions of genes
Measurement: association by literature curation

Genes (2):
- DCD (dermcidin)
- NCK1 (NCK adaptor protein 1)
